Organism: Homo sapiens
Source: Enrichr library Rummagene signatures
Set type: gene sets mined from supplementary tables of open-access papers
Resource: https://rummagene.com/

Labelled down (26):
- CBR1 (carbonyl reductase 1)
- RNF10 (ring finger protein 10)
- NIPSNAP3A (nipsnap homolog 3A)
- ADI1 (acireductone dioxygenase 1)
- LRFN3 (leucine rich repeat and fibronectin type III domain containing 3)
- TSPYL1 (TSPY like 1)
- APLP2 (amyloid beta precursor like protein 2)
- CYB5A (cytochrome b5 type A)
- LAPTM4A (lysosomal protein transmembrane 4 alpha)
- XK (X-linked Kx blood group antigen, Kell and VPS13A binding protein)
- NAPA (NSF attachment protein alpha)
- DPPA5 (developmental pluripotency associated 5)
- TDRD3 (tudor domain containing 3)
- TPST1 (tyrosylprotein sulfotransferase 1)
- GOLPH3L (golgi phosphoprotein 3 like)
- SLC39A1 (solute carrier family 39 member 1)
- FBXO9 (F-box protein 9)
- TSPYL6 (TSPY like 6)
- KCTD1 (potassium channel tetramerization domain containing 1)
- PTPRU (protein tyrosine phosphatase receptor type U)
- SSBP3 (single stranded DNA binding protein 3)
- NIPSNAP3B (nipsnap homolog 3B)
- RAB5C (RAB5C, member RAS oncogene family)
- SS18L1 (SS18L1 subunit of BAF chromatin remodeling complex)
- UCK1 (uridine-cytidine kinase 1)
- GUCA2B (guanylate cyclase activator 2B)

Gene set: PMC7945594-fimmu-12-624117.nxml--Down-regulated Genes
Study: PMC7945594
